# SODIUM BICARBONATE

Organism: Homo sapiens
Source: DSigDB
Evidence: text mining of abstracts

Genes named with it (108):
- REG3A (regenerating family member 3 alpha): PMID 24148313, 23375489, 21272644, 21846840, 20929049
- ADCY8 (adenylate cyclase 8): PMID 20018667, 23611875, 24100033, 23498736, 21490586, 22998876
- PLXNA3 (plexin A3): PMID 23610561, 21302919, 22067251, 21272951, 22940068, 20159927
- PRCP (prolylcarboxypeptidase): PMID 24573316, 21629870, 23737211, 24175252, 23766534, 21184099
- PR@: PMID 22882363, 23402671, 24655831, 21641161, 20148431
- EGFR (epidermal growth factor receptor): PMID 21955146, 22362904, 24175252, 21200378, 20709527
- EGF (epidermal growth factor): PMID 21955146, 24305351, 20088850, 21200378, 21569776
- SLC9A1 (solute carrier family 9 member A1): PMID 23303189, 24022703, 23677982, 23684706, 21413028, 24155723
- ACE (angiotensin I converting enzyme): PMID 22382688, 22595825, 20445497, 23239696, 20602168, 23393104
- CASP3 (caspase 3): PMID 20962104, 21109936, 21776477, 24192637, 24782600, 24382946
- FGF13 (fibroblast growth factor 13): PMID 24795507, 22539625, 22539613, 20416372, 20416372
- BEST2 (bestrophin 2): PMID 21994938, 21994938, 24386378, 22223659, 22223659
- ATP1B1 (ATPase Na+/K+ transporting subunit beta 1): PMID 24504936, 22862560, 23303189, 23953926, 21820076, 24075099
- CFB (complement factor B): PMID 23455223, 21650025, 21520803, 24748540, 20870587, 24239980
- EREG (epiregulin): PMID 21132188, 20832079, 20441959, 20130267, 20683497
- SLC4A1 (solute carrier family 4 member 1 (Diego blood group)): PMID 23177984, 24515290, 23583773, 21455259, 20028337, 20592712
- ARSA (arylsulfatase A): PMID 23636651, 21642603, 21860745, 20828415, 22584554, 19968805
- IGLL3P (immunoglobulin lambda like polypeptide 3, pseudogene): PMID 21885787, 21848798, 20225651, 21911126, 24499082, 21183047
- MMEL1 (membrane metalloendopeptidase like 1): PMID 22804481, 22257224, 22452313, 23049399, 20546206, 20546206
- AKR1B1 (aldo-keto reductase family 1 member B): PMID 22694101, 20026516, 20586570, 23055123, 20099997
- USO1 (USO1 vesicle transport factor): PMID 20166401, 21382123, 23649590, 21240033, 22481285, 20966809
- CCK (cholecystokinin): PMID 22046082, 22281107, 22844459, 20726845, 23557907, 24518494
- F7 (coagulation factor VII): PMID 22002618, 24666699, 24666699, 22695446, 20713918, 23440622
- ASRGL1 (asparaginase and isoaspartyl peptidase 1): PMID 21118364, 23857552, 24079891, 23684718, 24716037
- MINDY3 (MINDY lysine 48 deubiquitinase 3): PMID 24748540, 21535017, 19833770, 24574427, 23564172, 23321008
- AQP2 (aquaporin 2): PMID 21814169, 22460710, 22460710, 23986519, 23986519
- EDN1 (endothelin 1): PMID 24851027, 20861823, 23439373, 22859405, 25006449
- PHETA1 (PH domain containing endocytic trafficking adaptor 1): PMID 24436458, 22281107, 23600988, 24516955, 23529349, 24293255
- PMP2 (peripheral myelin protein 2): PMID 24617952, 20030394, 24878165, 21472963, 20640250
- HMGCL (3-hydroxy-3-methylglutaryl-CoA lyase): PMID 23098192, 20025241, 21145876, 24970180, 24914985
- WDTC1 (WD and tetratricopeptide repeats 1): PMID 22075688, 21592965, 23471679, 20047908, 22154946, 20188742
- INS (insulin): PMID 24100033, 21966469, 22165683, 23220438, 23453834, 20805697
- ACP2 (acid phosphatase 2, lysosomal): PMID 20040895, 21918843, 24708786, 24659721, 24070792, 21200378
- AURKB (aurora kinase B): PMID 20350624, 22802588, 20849222, 24079891, 21423149, 23595906
- ATP4A (ATPase H+/K+ transporting subunit alpha): PMID 21865541, 22356659, 20195646, 22297671, 22509089, 19793745
- CYP2C8 (cytochrome P450 family 2 subfamily C member 8): PMID 23257668, 20195646, 19903527, 24676202, 20373066, 20373066
- PVALB (parvalbumin): PMID 23727696, 21931125, 21286456, 21436168, 21727065, 21710767
- NBPF3 (NBPF member 3): PMID 22170054, 24105628, 24478713, 21525720, 21525720, 24022703
- IGLL1 (immunoglobulin lambda like polypeptide 1): PMID 20040895, 21804425, 23171803, 22377790, 24000014
- SLC9A7 (solute carrier family 9 member A7): PMID 23761670, 23508938, 23054255, 23054255, 20164375, 22952280
- NAAA (N-acylethanolamine acid amidase): PMID 22014032, 21880041, 22211457, 22452313, 20546206, 22814019
- APRT (adenine phosphoribosyltransferase): PMID 23471679, 25084372, 23072323, 20844539, 20805305
- ERBB2 (erb-b2 receptor tyrosine kinase 2): PMID 19797320, 21824272, 20924115, 21928125, 23107591, 24795638
- DDR2 (discoidin domain receptor tyrosine kinase 2): PMID 20128998, 24194571, 23686854, 23630234, 23595906, 24799624
- SERPINA6 (serpin family A member 6): PMID 21478291, 20963447, 22248200, 21258160, 23960384, 23810074
- SLC4A10 (solute carrier family 4 member 10): PMID 22102085, 24223558, 24223558, 23056253, 23056253, 24155723
- SLC17A5 (solute carrier family 17 member 5): PMID 22715708, 22715707, 22973948, 23960748, 23684718, 23390470
- MCCC2 (methylcrotonyl-CoA carboxylase subunit 2): PMID 22714277, 21592965, 22037404, 20555365, 23286247
- SLC39A8 (solute carrier family 39 member 8): PMID 21509381, 20471461, 23090441, 23090441, 24345748, 24345748
- FGF23 (fibroblast growth factor 23): PMID 23832211, 22647635, 22647635, 23144073, 23144073, 22480598
- SLC16A10 (solute carrier family 16 member 10): PMID 24501133, 20164375, 20876742, 23596793, 22517357, 22321763
- IL10 (interleukin 10): PMID 23463880, 23463880, 24796369, 21763798, 23288353, 23288353
- LDHA (lactate dehydrogenase A): PMID 21831395, 20003985, 22126193, 21823181, 22760647, 24551114
- ATP8A2 (ATPase phospholipid transporting 8A2): PMID 24100033, 22865800, 23595670, 24616449, 24225591, 22075688
- CYLD (CYLD lysine 63 deubiquitinase): PMID 23882768, 22413326, 24251947, 21858280, 22456275, 21145165
- ABCC10 (ATP binding cassette subfamily C member 10): PMID 22711878, 20010100, 23125206, 20478977, 23028131, 23028131
- CSF2RA (colony stimulating factor 2 receptor subunit alpha): PMID 24240097, 24833940, 23718074, 24792377, 21914472, 21914472
- GUCA2B (guanylate cyclase activator 2B): PMID 22952280, 20003099, 22129966, 22116353, 22116353, 24429828
- AATF (apoptosis antagonizing transcription factor): PMID 24191334, 23115436, 25078103, 20929049, 21575287, 23351280
- PRSS3 (serine protease 3): PMID 21784918, 22202201, 22844459, 21893120, 21893120, 21893120
- AGT (angiotensinogen): PMID 23826760, 22116363, 21326302, 21326302, 22116365, 21441423
- DNER (delta/notch like EGF repeat containing): PMID 21251754, 21476356, 24289015, 22578525, 23002623, 24225591
- PAGR1 (PAXIP1 associated glutamate rich protein 1): PMID 23121767, 22228178, 21814509, 25019073, 21897225
- LEP (leptin): PMID 20095004, 21336818, 22973948, 21524765, 20627864, 22782019
- TRAPPC9 (trafficking protein particle complex subunit 9): PMID 24177672, 22158261, 23789277, 20196431, 23091158, 20819922
- ME3 (malic enzyme 3): PMID 20933433, 24203583, 19807880, 19807880, 19807880, 21327408
- F3 (coagulation factor III, tissue factor): PMID 20203136, 21785151, 24357014, 24261328, 24705244, 23793309
- CMPK1 (cytidine/uridine monophosphate kinase 1): PMID 23582907, 20149529, 21142160, 25079281, 21813241, 22103195
- SCN5A (sodium voltage-gated channel alpha subunit 5): PMID 22311857, 24194571, 24071444, 19641464, 20580081
- F9 (coagulation factor IX): PMID 23283085, 23793309, 21502874, 23272296, 22695446, 23481505
- DIANPH: PMID 21420063, 20938128, 19597958, 21865775, 22525634, 22812253
- SLC25A20 (solute carrier family 25 member 20): PMID 24942182, 21879852, 20237840, 24984488, 22383344, 20472102
- LNPEP (leucyl and cystinyl aminopeptidase): PMID 20536777, 20189778, 24704201, 21569776, 20948371
- OPTN (optineurin): PMID 23297198, 20133749, 20150563, 23718074, 23233153, 24745980
- ALB (albumin): PMID 22865800, 19762083, 21496959, 22089772, 23653649, 24758155
- PTH (parathyroid hormone): PMID 22000728, 20664180, 22964567, 21894033, 21118364, 24804234
- RAPGEF5 (Rap guanine nucleotide exchange factor 5): PMID 23393105, 22653322, 22595825, 22130287, 23436661, 23713629
- HPD (4-hydroxyphenylpyruvate dioxygenase): PMID 21193663, 21805375, 23240447, 23183381, 20039310, 22416648
- IL6 (interleukin 6): PMID 20154164, 21235742, 21235742, 21336818, 21336818, 20938128
- NR4A3 (nuclear receptor subfamily 4 group A member 3): PMID 22682798, 21278457, 24873700, 21146850, 23062112
- ZNF234 (zinc finger protein 234): PMID 23121767, 23121767, 22228178, 22228178, 24782600
- SOD1 (superoxide dismutase 1): PMID 21574914, 21689051, 24417133, 24878165, 23311149, 22569304
- KRT10 (keratin 10): PMID 20398666, 24429825, 23183381, 24282227, 25033378
- CA3 (carbonic anhydrase 3): PMID 21195699, 21631531, 24647960, 21732355, 23233153, 23183381
- OSGEP (O-sialoglycoprotein endopeptidase): PMID 21455263, 20028337, 25084372, 20576809, 21183954, 20833140
- SLC26A3 (solute carrier family 26 member 3): PMID 23184476, 24501133, 20164375, 23596793, 23502355, 24018950
- MPO (myeloperoxidase): PMID 23347930, 21216008, 20722568, 20482888, 21912036, 21389006
- BBS9 (Bardet-Biedl syndrome 9): PMID 24429000, 23727795, 24926608, 20395105, 21720120, 22169470
- TBX1 (T-box transcription factor 1): PMID 23747447, 19947638, 25105158, 22655358, 23587823, 21232750
- DECR1 (2,4-dienoyl-CoA reductase 1): PMID 21785905, 24075099, 21345976, 24714077, 20948371, 22154946
- SLC7A1 (solute carrier family 7 member 1): PMID 21350662, 21216008, 23957505, 23705379, 21574914, 21689051
- TNF (tumor necrosis factor): PMID 20154164, 20154164, 23242692, 20924115, 22676276, 22561334
- PITX1 (paired like homeodomain 1): PMID 19762083, 21272248, 24103587, 23843989, 23713763
- CST3 (cystatin C): PMID 23105882, 24285128, 21844075, 20445497, 24760750, 23147173
- CYREN (cell cycle regulator of NHEJ): PMID 23733582, 20843715, 24708786, 23775685, 23166087
- SRPX (sushi repeat containing protein X-linked): PMID 23755686, 23621027, 21074167, 21216407, 22468542, 24875881
- EPHB2 (EPH receptor B2): PMID 23785474, 23147173, 24175252, 22228178, 24982885
- SNRPB (small nuclear ribonucleoprotein polypeptides B and B1): PMID 23505825, 21494753, 20483580, 22288523, 24402848, 19910116
- IGLL2P (immunoglobulin lambda like polypeptide 2, pseudogene): PMID 24126895, 21407127, 21461011, 21452035, 20964764
- EVA1C (eva-1 homolog C): PMID 20375274, 20375274, 21873623, 21543656, 22116363, 20592712
- HMOX1 (heme oxygenase 1): PMID 23090292, 23090292, 20946294, 21776477, 22036622, 22036622
- SLC4A4 (solute carrier family 4 member 4): PMID 21195699, 22102085, 23205667, 23205667, 23177984, 24295739
- DSC2 (desmocollin 2): PMID 23916823, 22655358, 23351981, 21879394, 21179326, 24959410
- HBB (hemoglobin subunit beta): PMID 24282317, 21036526, 24173479, 21912029, 22648692, 23367279
- RHO (rhodopsin): PMID 23440929, 23613534, 22649251, 22216712, 23056253
- VIP (vasoactive intestinal peptide): PMID 22994306, 21328463, 20003099, 21846840, 21846840, 23345558
- LCN2 (lipocalin 2): PMID 23610561, 24285128, 23931044, 23931044, 23067169, 23297321
- GCG (glucagon): PMID 23312992, 20664162, 20664162, 23529349, 20373066, 22782019
